Organism: Homo sapiens
Source: ChEA3 tissue library, brain
Content: genes co-expressed with the factor in samples of this tissue

Co-expressed genes (300):
ECSCR, EFEMP1, CDH5, CCN2, THBD, IFI27, CLEC14A, EPAS1, HHEX, PEAR1, ITPR3, TGM2, MPZL2, EPSTI1, OASL, APOL3, ENG, ITM2A, CCL14, BMP6, TINAGL1, HSPG2, SLCO2A1, TXNDC5, ADGRG6,
SRGN, ROBO4, TMEM82, CARD16, PECAM1, KRT7, FLNB, EDN1, MYH9, SEMA3F, CCN1, CD34, PIEZO1, GJD3, TIE1, CD93, GATA3, PRR15, ACVRL1, ADAM15, CST6, CDKN2A, GNGT2, THBS1, LY6E,
FAM43A, TGFBR2, LAMA5, CRIM1, ANKRD1, AHNAK, CTSZ, SOX18, MYCT1, KRT18, ANXA3, MCAM, BST2, EPS8L2, CAVIN1, NBEAL2, SLC7A5, MYO1C, OAS2, ESAM, ANO9, PVR, LASP1, BNC1, PLXND1,
MSN, GRN, MYOF, SH3TC1, ECE1, ACTN4, FLI1, SPINT1, SQOR, GANAB, EGFL7, LAMB1, ITGA5, KLF2, AFAP1L1, PDGFB, PALM2AKAP2, PERM1, FURIN, CAPN1, TSSK5P, PRKCSH, S100A11, TJP2, CALR,
KRT8, MT1L, CAVIN2, AGRN, LMNB2, TAGLN2, KLF6, RAVER1, SP6, P4HB, MT-ATP8, PKP3, CLIC4, SLC4A2, TBX3, TRIM28, ANGPTL4, CTAGE8, WDR1, FLNA, EIF4G1, NIBAN2, ZYX, AC000078.5, TLN1,
VWF, ACADVL, FBLIM1, HTR1B, DAG1, HNRNPL, JUP, GIPC3, HAND1, ISG15, IL4R, SBNO2, CDC42EP1, CLDN6, ISY1-RAB43, XXBAC-BPG246D15.9, FZD6, COL18A1, FLII, KDF1, DSP, FLNC, CASP12, SHC1, BCL9L,
PLEC, PTPRF, RHOXF1P1, RRAS, BCAM, PKN1, PFN1, TPM1, FKBP1A, GRAPL, CGB7, MYL2, ACTN1, OAS3, COL4A2, RRBP1, PRKCH, SLC38A10, CNOT12, CAPN2, MCL1, GALNT2, SCARF2, CETP, INTS1,
ARHGDIA, NDST1, GIMAP7, PXN, COL8A1, PDIA3, GRAP, CDH3, RHOD, CDH1, PARP10, ERG, QSOX1, TUBB4B, WNT6, GIPC1, SLC12A4, EHBP1L1, PTK7, TDRD10, CTAGE4, ZBED2, PODXL, P2RY2, PPAN-P2RY11,
EIF3C, LMF2, BSG, HELZ2, ADAMTSL4, TAP2, ARHGAP29, A4GALT, SSH3, SLC29A1, SOX17, SDC4, ITGB6, STXBP2, SEPTIN9, GABRP, IGFBP7, ARHGEF34P, JUN, HDGF, U2AF2, MMRN2, CLDN7, AC104389.1, FOXA2,
F11R, SLC7A2, RHOXF1P3, TEKTIP1, ARHGEF5, IFI44, BCL6B, LRRC32, SERPINE1, RAB1B, ACSL5, PFKP, HLA-C, LAMP1, TICAM1, HCG4P7, C19orf33, IRAK1, PERP, CPZ, LAMP3, MTA2, RASAL3, SLC16A13, UBA1,
RHOC, PRRC2A, IGF2, SLC16A3, NACC1, LYPD6B, KRT19, CD9, CXCL1, KANK4, RAB5C, ERRFI1, AL589743.1, MELTF, EHD2, LRP5, PLP2, ITGB1, TRAM2, IFITM1, NDOR1, TGFB1, MYL7, TOR4A, VGLL1,
SMG5, LAMC1, SPSB1, ANKRD63, S100A16, GPRC5A, TMEM259, CTB-60B18.22, HDAC7, HCLS1, FES, HDLBP, SH3BP4, EIF3B, DYSF, HAPLN1, CD151, IQGAP1, HLA-E, AMOTL2, LRRC59, H1-0, TRIP10, BAG6, RP11-53M11.5

Transcription factor: GATA2 (GATA binding protein 2)
